Transcription factor: pzg (putzig)
Species: Drosophila melanogaster
Database: TransmiR v3, ChIP-seq

Level 1: binding at a predicted promoter (130):
dme-mir-9384, dme-mir-7, dme-bantam, dme-mir-4949, dme-mir-3644, dme-mir-2494, dme-mir-2a-1, dme-mir-4940, dme-mir-79, dme-mir-304, dme-mir-282, dme-mir-12, dme-mir-312, dme-mir-4969, dme-mir-100, dme-mir-281-1, dme-mir-4910, dme-mir-281-2, dme-mir-4960, dme-mir-2b-1, dme-mir-11182, dme-mir-311, dme-mir-1005, dme-mir-313, dme-mir-4954,
dme-mir-1009, dme-mir-4967, dme-mir-4965, dme-mir-2492, dme-mir-9b, dme-mir-9380, dme-mir-193, dme-mir-4957, dme-mir-980, dme-mir-31a, dme-mir-318, dme-mir-307a, dme-mir-4958, dme-mir-4918, dme-mir-9379, dme-mir-2535b, dme-mir-2283, dme-mir-2500, dme-mir-1012, dme-mir-9383, dme-mir-9381, dme-mir-1003, dme-mir-1007, dme-mir-996, dme-mir-1006,
dme-mir-3641, dme-let-7, dme-mir-4962, dme-mir-999, dme-mir-970, dme-mir-4974, dme-mir-4970, dme-mir-4975, dme-mir-9375, dme-mir-2282, dme-mir-190, dme-mir-998, dme-mir-2279, dme-mir-2497, dme-mir-2281, dme-mir-982, dme-mir-9382, dme-mir-4964, dme-mir-279, dme-mir-305, dme-mir-92a, dme-mir-991, dme-mir-2501, dme-mir-1015, dme-mir-992,
dme-mir-2b-2, dme-mir-4911, dme-mir-3643, dme-mir-9377, dme-mir-4977, dme-mir-11, dme-mir-2489, dme-mir-4956, dme-mir-310, dme-mir-4968, dme-mir-9c, dme-mir-966, dme-mir-33, dme-mir-283, dme-mir-994, dme-mir-4948, dme-mir-2a-2, dme-mir-125, dme-mir-303, dme-mir-1010, dme-mir-87, dme-mir-13b-2, dme-mir-988, dme-mir-9374, dme-mir-375,
dme-mir-306, dme-mir-9370, dme-mir-1008, dme-mir-965, dme-mir-4952, dme-mir-4980, dme-mir-275, dme-mir-3642, dme-mir-4953, dme-mir-2498, dme-mir-4971, dme-mir-4972, dme-mir-995, dme-mir-2495, dme-mir-308, dme-mir-4951, dme-mir-4987, dme-mir-9372, dme-mir-10404, dme-mir-1013, dme-mir-1016, dme-mir-2493, dme-mir-4961, dme-mir-3645, dme-mir-967,
dme-mir-4984, dme-mir-2496, dme-mir-4919, dme-mir-92b, dme-mir-4942
